# arthrogryposis, renal dysfunction, and cholestasis 2

Organism: Caenorhabditis elegans
Source: Alliance of Genome Resources disease annotations
Evidence codes: IEA electronic annotation

An arthrogryposis, renal dysfunction, and cholestasis that has material basis in homozygous or compound heterozygous mutation in VIPAS39 on 14q24.3.

Associated genes (1):
- spe-39 (Spermatogenesis-defective protein 39): implicated via orthology, IEA based on VIPAS39 (Hsa)

Identifier: DOID:0111354
Synonyms: ARCS2
Parent terms: is a ARC syndrome
